Compound: PD227250
Species: Homo sapiens
Database: Probes & Drugs

Targets (6):
- AMPC: biochemical pActivity 4.4
- FTL (ferritin light chain): biochemical pActivity 5.05
- GAA (alpha glucosidase): biochemical pActivity 6.65
- NPC1 (NPC intracellular cholesterol transporter 1): biochemical pActivity 5.45
- RAB9A (RAB9A, member RAS oncogene family): biochemical pActivity 5.45
- SMN1 (survival of motor neuron 1, telomeric): biochemical pActivity 4.8
